Organism: Homo sapiens
Source: Harmonizome dataset Reactome Pathways 2024
Set type: pathway
Association: protein-pathway associations from curated pathways
Measurement: association by literature curation

Genes (248):
ACAD9, ACAT1, ACO2, ADHFE1, ARMC8, ATP5F1A, ATP5F1B, ATP5F1C, ATP5F1D, ATP5F1E, ATP5MC1, ATP5MC2, ATP5MC3, ATP5ME, ATP5MF, ATP5MG, ATP5MJ, ATP5MK, ATP5PB, ATP5PD, ATP5PF, ATP5PO, BCS1L, CMC1, COA1,
COA3, COA5, COQ10A, COQ10B, COX11, COX14, COX15, COX16, COX17, COX18, COX19, COX20, COX4I1, COX4I2, COX5A, COX5B, COX6A1, COX6A2, COX6B1, COX6B2, COX6C, COX7A1, COX7A2, COX7A2L, COX7B,
COX7C, COX8A, COX8C, COXFA4, CS, CSKMT, CYC1, CYCS, D2HGDH, DLAT, DLD, DLST, DMAC1, DMAC2, DMAC2L, ECSIT, ETFA, ETFB, ETFDH, FAHD1, FH, FOXRED1, FXN, GID4, GID8,
GLO1, GOT1, GOT2, GPT, GSTZ1, HAGH, HCCS, HIGD1A, HIGD1C, HIGD2A, HSCB, HSPA9, IDH2, IDH3A, IDH3B, IDH3G, ISCA1, ISCA2, ISCU, KGD4, L2HGDH, LDHA, LDHAL6A, LDHAL6B, LDHB,
LDHC, LETM1, LYRM2, LYRM4, LYRM7, MAEA, MDH1, MDH2, ME1, ME2, ME3, MKLN1, MPC1, MPC1L, MPC2, NDUFA1, NDUFA10, NDUFA11, NDUFA12, NDUFA13, NDUFA2, NDUFA3, NDUFA5, NDUFA6, NDUFA7,
NDUFA8, NDUFA9, NDUFAB1, NDUFAF1, NDUFAF2, NDUFAF3, NDUFAF4, NDUFAF5, NDUFAF6, NDUFAF7, NDUFAF8, NDUFB1, NDUFB10, NDUFB11, NDUFB2, NDUFB3, NDUFB4, NDUFB5, NDUFB6, NDUFB7, NDUFB8, NDUFB9, NDUFC1, NDUFC2, NDUFS1,
NDUFS2, NDUFS3, NDUFS4, NDUFS5, NDUFS6, NDUFS7, NDUFS8, NDUFV1, NDUFV2, NDUFV3, NEK1, NFS1, NNT, NUBPL, OGDH, OXA1L, PC, PDHA1, PDHA2, PDHB, PDHX, PDK1, PDK2, PDK3, PDK4,
PDP1, PDP2, PDPR, PET100, PET117, PGAM5, PKLR, PKM, PM20D1, PNKD, PYURF, RAB5IF, RANBP9, RMND5A, RMND5B, RPS27A, SCO1, SCO2, SDHA, SDHAF1, SDHAF2, SDHAF3, SDHAF4, SDHB, SDHC,
SDHD, SFXN4, SIRT3, SIRT4, SLC25A11, SLC25A12, SLC25A13, SLC25A14, SLC25A18, SLC25A22, SLC25A27, SLC25A4, SMIM20, SUCLA2, SUCLG1, SUCLG2, SURF1, TACO1, TIMM21, TIMMDC1, TMEM126A, TMEM126B, TMEM177, TMEM186, TMEM223,
TRAP1, TTC19, UBA52, UBB, UBC, UCP1, UCP2, UCP3, UQCC1, UQCC2, UQCC3, UQCC5, UQCC6, UQCR10, UQCR11, UQCRB, UQCRC1, UQCRC2, UQCRFS1, UQCRH, UQCRQ, VDAC1, WDR26

Set: Aerobic respiration and respiratory electron transport
Link: https://reactome.org/PathwayBrowser/#/R-HSA-1428517
